Phenotype: partially lethal - majority die (part 1 of 2)
Species: Drosophila melanogaster
Database: FlyBase phenotype annotations (phenotypic class, or the anatomical structure affected)
Description: A phenotype of a population that is the death of a majority of animals in that population prior to becoming a mature adult, where mature is defined as after adult stage A3 (FBdv:00006012).
Identifier: FBcv:0000352
Synonyms: semi-lethal
Parent terms: is a partially lethal
Aspect: phenotypic class

Genes whose perturbation gives this phenotype (1014):
- Osi19: Osi19<DSRed-KO> PMID:31006566
- CG43167: kj<Δ> (paternal effect) PMID:39903197
- Git: Git<ex21C> (recessive) PMID:18996366; Git<ex51C> (recessive) PMID:18996366
- l(3)S009418: l(3)S009418<S009418> (recessive) PMID:9409831
- beta-Spec: β-Spec<G0108> (recessive)
- l(3)S071710: l(3)S071710<S071710> (recessive) PMID:9409831
- peg: peg<Del1> PMID:34580289
- l(3)77CDj: l(3)77CDj<V5> (recessive) PMID:10581285
- ft: ft<k07918> PMID:16687445
- l(3)S028929b: l(3)S028929b<S028929b> (recessive) PMID:9409831
- milt: milt<k14514b> PMID:16887820
- RhoGAP18B: RhoGAP18B<NP1514> PMID:28607459
- SRPK: SRPK<fsA5> (recessive) PMID:1905300; SRPK<fs27> (recessive) PMID:1905300
- step: step<UASp.EGFP> PMID:24120639
- l(3)09070: l(3)09070<09070> (recessive)
- chem (chem): chem<3> (recessive) PMID:27920954; chem<5> (recessive) PMID:27920954
- PolE1: PolE1<NIG.6768R> (pupal stage) PMID:21898761; PolE1<NIG.6768R> (third instar larval stage) PMID:21898761
- l(3)S027607: l(3)S027607<S027607> (recessive) PMID:9409831
- l(3)S077513b: l(3)S077513b<S077513b> (recessive) PMID:9409831
- Hr4: Hr4<RNAi.hs> (prepupal stage, heat sensitive) PMID:15935763; Hr4<RNAi.hs> (pupal stage, heat sensitive) PMID:15935763
- kuz: kuz<03782> (recessive)
- pain: pain<EP2621> PMID:23247253
- Atg1: Atg1<EP3348> PMID:17347671; Atg1<EP3348> (adult stage) PMID:19056884
- Sod1: Sod1<X-16> PMID:1905254
- l(3)S051302: l(3)S051302<S051302> (recessive) PMID:9409831
- loj: loj<04026> (recessive)
- Ip6k: Ip6k<01> (recessive)
- eIF4A (eukaryotic translation initiation factor 4A): eIF4A<162-R75> (recessive) PMID:8455559; eIF4A<162-R1> (recessive) PMID:8455559; eIF4A<162-R30> (recessive) PMID:8455559; 1 more
- ms(3)S125011b: l(3)S125011<S125011> (recessive) PMID:9409831
- osi: osi<CR00751-TG4.0> PMID:36266680
- Dd: Ctdnep1<ex28> (pupal stage, recessive) PMID:21790556; Ctdnep1<G0269> (recessive); Ctdnep1<G0269> (larval stage) PMID:21790556; 3 more
- l(3)ry119: l(3)ry119<1> (recessive)
- l(3)S081003 (lethal (3) S081003): l(3)S081003<S147207a> (recessive) PMID:9409831
- l(3)S138112: l(3)S138112<S138112> (recessive) PMID:9409831
- stv: stv<00543> (recessive) PMID:16143622; stv<4> (recessive) PMID:16143622; stv<00543> (recessive)
- Klp67A: Klp67A<S042705> (recessive) PMID:9409831
- chico: chico<1> PMID:22342328; chico<1> (recessive)
- nmo: nmo<adk1> (recessive) PMID:8913755; nmo<adk2> (recessive) PMID:8913755
- E(zip)31-6: E(zip)31-6<31-6> (recessive) PMID:14668391
- Bpt: Bpt<J> (recessive) PMID:1577196; Bpt<W> (recessive) PMID:1577196
- BRWD3: BRWD3<06656> (third instar larval stage) PMID:16904300; BRWD3<s5349> (first instar larval stage) PMID:16904300
- l(3)S062310: l(3)S062310<S062310> (recessive) PMID:9409831
- Met: Met<UAS.cBa> PMID:18252248
- l(3)S027821b: l(3)S027821b<S027821b> (recessive) PMID:9409831
- l(3)S038307: l(3)S038307<S038307> (recessive) PMID:9409831
- tkv: tkv<4> (cell autonomous, somatic clone) PMID:18571155
- l(3)S057114b: l(3)S057114b<S057114b> (recessive) PMID:9409831
- Mod(var)1227 (Mod(var)1227): Mod(var)1227<1227> (recessive) PMID:11901117
- l(3)S002501b: l(3)S002501b<S002501b> (recessive) PMID:9409831
- l(3)S060706: l(3)S060706<S060706> (recessive) PMID:9409831
- l(3)S039807: l(3)S039807<S039807> (recessive) PMID:9409831
- l(2)CB05177: l(2)CB05177<CB05177> PMID:17194782
- l(3)S028614: l(3)S028614<S028614> (recessive) PMID:9409831
- l(3)S093902: l(3)S093902<S093902> (recessive) PMID:9409831
- Hand: Hand<ko> (recessive) PMID:17904115; Hand<173> (recessive) PMID:17904115
- l(3)S101904b: l(3)S101904b<S101904b> (recessive) PMID:9409831
- l(1)G0123: l(1)G0123<G0123>; l(1)G0123<G0123> (recessive)
- spas: spas<5.75> PMID:20154342; spas<5.75> (heat sensitive) PMID:24906373
- frc: frc<RY34> PMID:16174741
- Psn: Psn<M139V.PEPC.L> (pharate adult stage) PMID:16713961; Psn<L173W.PEPC.L> (pharate adult stage) PMID:16713961; Psn<V272A.PEPC.L> (pharate adult stage) PMID:16713961; 16 more
- rg: rg<e8R> (recessive) PMID:1551576
- Rrp4 (Rrp4): Rrp4<c00021> PMID:31628467; Rrp4<e00463> PMID:31628467
- l(2)32BCa: l(2)32BCa<13> (recessive) PMID:6088075
- jbug: jbug<10-44> (recessive) PMID:9790593; jbug<133> PMID:34173831; jbug<30> PMID:34173831
- crm: crm<1>; crm<m55> PMID:166020; crm<7> PMID:4631596
- l(3)S034107b: l(3)S034107b<S034107b> (recessive) PMID:9409831
- Unr: Unr<c01923> (day 0 of adulthood) PMID:19168682
- l(3)S052713b: l(3)S052713b<S052713b> (recessive) PMID:9409831
- l(3)S026532: l(3)S026532<S026532> (recessive) PMID:9409831
- l(3)S095209: l(3)S095209<S095209> (recessive) PMID:9409831
- Hsc70-3 (Heat shock protein 70 cognate 3): Hsc70-3<G0407> (recessive)
- l(3)S108408c: l(3)S108408c<S108408c> (recessive) PMID:9409831
- l(3)S107707: l(3)S107707<S107707> (recessive) PMID:9409831
- l(3)04713: l(3)04713<04713> (recessive)
- l(3)S045311: l(3)S045311<S045311> (recessive) PMID:9409831
- hid: hid<110> PMID:9144214; hid<w138> PMID:19100727
- lms: lms<S119> (recessive) PMID:21179520; lms<S95> (recessive) PMID:21179520
- Zfrp8: Zfrp8<SM206> (recessive) PMID:26772998
- puf: puf<A459> PMID:24173801
- l(3)S141914: l(3)S141914<S141914> (recessive) PMID:9409831
- l(3)S025240: l(3)S025240<S025240> (recessive) PMID:9409831
- ocm: ocm<L1658N> (male) PMID:23565249
- l(3)S052319: l(3)S052319<S052319> (recessive) PMID:9409831
- Adf1: Adf1<le60> (recessive) PMID:10939338
- klu: klu<10052> (recessive) PMID:9335599; klu<10052> (recessive)
- l(3)S068016: l(3)S068016<S068016> (recessive) PMID:9409831
- sgl: sgl<05007> (recessive)
- l(2)23Dc: l(2)23Dc<A16-1> (recessive)
- btsz: btsz<10418> (recessive); btsz<J5-2> (recessive) PMID:14581614
- l(3)S070106b: l(3)S070106b<S070106b> (recessive) PMID:9409831
- E2f1 (E2F transcription factor 1): E2f1<bmut> PMID:29420631
- l(3)04281: l(3)04281<04281> (recessive)
- l(3)S041303: l(3)S041303<S041303> (recessive) PMID:9409831
- l(3)S024506: l(3)S024506<S024506> (recessive) PMID:9409831
- cni: cni<1> (abnormal dorsal/ventral axis specification) PMID:16396907
- l(3)S070310b: l(3)S070310b<S070310b> (recessive) PMID:9409831
- l(3)S009512: l(3)S009512<S009512> (recessive) PMID:9409831
- l(3)S036401b: l(3)S036401b<S036401b> (recessive) PMID:9409831
- ths (thisbe): ths<141> (recessive) PMID:19515694; ths<e02026> PMID:19158183; ths<759> PMID:22609944
- Eps-15: Eps-15<EP2513> PMID:17620409
- l(3)S042207: l(3)S042207<S042207> (recessive) PMID:9409831
- l(3)03847: l(3)03847<03847> (recessive)
- hd: hd<Fk> PMID:15854909
- ADD1: ADD1<NP1240> PMID:25437195
- mthl5: mthl5<MB03076> PMID:33653875
- Dscam2: Dscam2<null-1> (recessive) PMID:25175881; Dscam2<10B> (recessive) PMID:25175881; Dscam2<10A> (recessive) PMID:25175881
- XNP: XNP<2> PMID:18461125; XNP<4> PMID:18461125; XNP<3> PMID:18461125; 1 more
- lqfR (liquid facets-Related): lqfR<03685> (recessive); lqfR<D66> PMID:22043285; lqfR<03685> (recessive, heat sensitive) PMID:19376106
- Bx: Bx<hdp185-1> (male limited) PMID:18689881
- l(3)S138111: l(3)S138111<S138111> (recessive) PMID:9409831
- trn: trn<S002405a> (recessive) PMID:9409831
- colt: colt<P> (recessive) PMID:9409834
- Miro: Miro<Sd10> (pupal stage, recessive) PMID:16055062; Miro<B682> (pupal stage, recessive) PMID:16055062; Miro<Sd23> (pupal stage, recessive) PMID:16055062; 5 more
- blp: blp<01618> (recessive) PMID:11179663; blp<01618> (recessive)
- Moe: Moe<G0415>; Moe<G0067> (recessive); Moe<G0404> (male); 1 more
- ATPCL: Acly<DG23402> PMID:31019471
- Clic: Clic<G0472> (recessive); Clic<G0053> (male); Clic<G0472> (male); 2 more
- Pxn: Pxn<MI01492> (recessive) PMID:38000777; Pxn<11> (recessive) PMID:38000777; Pxn<f07229> (recessive) PMID:38000777
- l(3)S102012b: l(3)S102012b<S102012b> (recessive) PMID:9409831
- l(3)S128711: l(3)S128711<S128711> (recessive) PMID:9409831
- DAAM (Dishevelled Associated Activator of Morphogenesis): DAAM<Ex1> PMID:16469972
- Pak3: Pak3<d02472> PMID:21705760
- l(3)S002309: l(3)S002309<S002309> (recessive) PMID:9409831
- Utx: Utx<Δ95> PMID:24265704; Utx<1> (recessive) PMID:20212086
- l(3)S025255: l(3)S025255<S025255> (recessive) PMID:9409831
- l(3)S071411b: l(3)S071411b<S071411b> (recessive) PMID:9409831
- l(3)S048718: l(3)S048718<S048718> (recessive) PMID:9409831
- l(3)S012124: l(3)S012124<S012124> (recessive) PMID:9409831
- l(3)S119016b: l(3)S119016b<S119016b> (recessive) PMID:9409831
- l(3)S126711: l(3)S126711<S126711> (recessive) PMID:9409831
- l(1)G0487: l(1)G0487<G0487>
- l(3)S076201b: l(3)S076201b<S076201b> (recessive) PMID:9409831
- l(3)S129114: l(3)S129114<S129114> (recessive) PMID:9409831
- l(3)S093008: l(3)S093008<S093008> (recessive) PMID:9409831
- l(3)S064912: l(3)S064912<S064912> (recessive) PMID:9409831
- tu(3)1b: tu(3)1b<1>
- CTCF: CTCF<C1> PMID:34311130; CTCF<C2> PMID:34311130; CTCF<GE24185> PMID:34311130
- l(2)37Da: l(2)37Da<1> (heat sensitive) PMID:8316210
- l(3)S027344: l(3)S027344<S027344> (recessive) PMID:9409831
- l(3)S125006b: l(3)S125006b<S125006b> (recessive) PMID:9409831
- l(2)49Fo: l(2)49Fo<1> (recessive) PMID:3143621
- flr: flr<4> (recessive) PMID:17565945
- Tig: Tig<O2> (recessive) PMID:9521906; Tig<A1> (recessive) PMID:9521906
- kn: kn<1> (recessive) PMID:28017372
- l(1)G0011: l(1)G0011<G0011> (recessive)
- sas: sas<CB03307> PMID:17194782
- l(3)S145511: l(3)S145511<S145511> (recessive) PMID:9409831
- brk: brk<F124> PMID:10727857
- PIP5K59B (Phosphatidylinositol 4-phosphate 5-kinase 59B): PIP5K59B<18> PMID:25633995; PIP5K59B<30> PMID:25633995
- l(3)S034602b: l(3)S034602b<S034602b> (recessive) PMID:9409831
- Atg101: Atg101<6h> PMID:30760524
- l(3)10585: l(3)10585<10585> (recessive)
- l(2)F9: l(2)F9<unspecified>
- Vap33: Vap33<G0231> (male); Vap33<G0231> (female); Vap33<G0231> (recessive)
- l(2)CA07436: l(2)CA07436<CA07436> PMID:17194782
- l(1)G0363: l(1)G0363<G0363> (recessive)
- sc: sc<K> (male); sc<10-1> PMID:16084506; sc<A>; 6 more
- Past1: Past1<110-1> (heat sensitive) PMID:19174465; Past1<60-4> (heat sensitive) PMID:19174465
- l(1)G0398: l(1)G0398<G0398> (recessive); l(1)G0398<G0398>
- Src64B: Src64B<ko> (maternal effect) PMID:22132220
- TSG101: TSG101<2> (embryonic stage, recessive) PMID:16256744; TSG101<2> (somatic clone, wandering third instar larval stage) PMID:16256744
- l(3)S127816: l(3)S127816<S127816> (recessive) PMID:9409831
- Dg: Dg<O55> PMID:25232965
- cbc: cbc<e00083> PMID:35132432
- l(3)S025507: l(3)S025507<S025507> (recessive) PMID:9409831
- PGRP-LF: PGRP-LF<200> PMID:18474356
- l(3)S037901: l(3)S037901<S037901> (recessive) PMID:9409831
- Hrb27C: Hrb27C<k16203> PMID:9372958; Hrb27C<k10413> PMID:9372958
- l(3)S139308b: l(3)S139308b<S139308b> (recessive) PMID:9409831
- tor: tor<Y630F> PMID:9892666
- orb: orb<mel> (maternal effect) PMID:16198293
- l(3)S044612: l(3)S044612<S044612> (recessive) PMID:9409831
- crc: crc<MI02300-GFSTF.1> PMID:34919148; crc<R1> (recessive) PMID:10924469
- l(3)S040428b: l(3)S040428b<S040428b> (recessive) PMID:9409831
- l(3)S073414: l(3)S073414<S073414> (recessive) PMID:9409831
- l(3)S061308: l(3)S061308<S061308> (recessive)
- l(3)S103909: l(3)S103909<S103909> (recessive) PMID:9409831
- l(3)S058507b: l(3)S058507b<S058507b> (recessive) PMID:9409831
- l(3)S047331: l(3)S047331<S047331> (recessive) PMID:9409831
- sml: sml<1>
- eyg: eyg<1>
- l(3)S026905: l(3)S026905<S026905> (recessive) PMID:9409831
- Pkn: Pkn<rG232> (recessive)
- l(3)S065208: l(3)S065208<S065208> (recessive) PMID:9409831
- RanGAP: RanGAP<EP1173> (male) PMID:30549175
- l(3)S023733: l(3)S023733<S023733> (recessive) PMID:9409831
- fl(2)d: fl(2)d<1> (male) PMID:8846292
- l(3)S036901b: l(3)S036901b<S036901b> (recessive) PMID:9409831
- Galphao: Gαo<CA06658> PMID:17194782
- l(3)S000306: l(3)S000306<S000306> (recessive) PMID:9409831
- atl: atl<M383T> (recessive) PMID:33177972; atl<R192Q> (recessive) PMID:33177972
- Hph: Hph<02255> (embryonic stage) PMID:14960278
- baf: baf<gfpA13T> (maternal effect) PMID:36842139
- l(3)S067111b: l(3)S067111b<S067111b> (recessive) PMID:9409831
- cindr: cindr<1> (recessive) PMID:31412248
- CanB2: CanB2<EP774> PMID:12538857; CanB2<x1> PMID:20561515
- tu(2)2: tu(2)2<1>
- eca: eca<3R-45-33> (recessive); eca<3R-45-33> (recessive) PMID:15166158
- bla: bla<K48> (female)
- mir-8: mir-8<jk22> (pharate adult stage, temperature conditional) PMID:22174085; mir-8<jk22> (pupal stage, temperature conditional) PMID:22174085
- SmB (Small ribonucleoprotein particle protein SmB): SmB<MI07584-GFSTF.0> PMID:31597093
- scal: scal<1>
- l(2)2-L: l(2)2-L<sL15> (recessive) PMID:11729157; l(2)2-L<sL14> (recessive) PMID:11729157
- l(3)S044828: l(3)S044828<S044828> (recessive) PMID:9409831
- Sms: Sms<e00382> (recessive) PMID:29097652
- Sgt1: Sgt1<s2383> (larval stage) PMID:22248825
- l(3)S042532: l(3)S042532<S042532> (recessive) PMID:9409831
- Ubx (Ultrabithorax): Ubx<CPTI000601> (recessive) PMID:21483667
- l(3)06664: l(3)06664<06664> (recessive)
- Plzf (Promyelocytic leukemia zinc finger): Plzf<Δ145> PMID:22544070
- Mod(var)1557: Mod(var)1557<1557> (recessive) PMID:11901117
- l(3)S111703: l(3)S111703<S111703> (recessive) PMID:9409831
- l(3)S060711a: l(3)S060711a<S060711a> (recessive) PMID:9409831
- sesB: sesB<G0126> (recessive); sesB<9Ed-4> (recessive) PMID:17246184; sesB<9Ed-2> (recessive) PMID:17246184; 2 more
- l(2)s4831: l(2)s4831<s4831> (recessive)
- l(3)S027403b: l(3)S027403b<S027403b> (recessive) PMID:9409831
- Claspin: Claspin<aq4> (maternal effect) PMID:22796626
- l(1)G0236: l(1)G0236<G0236> (recessive)
- l(3)S042202: l(3)S042202<S042202> (recessive) PMID:9409831
- l(3)S026430: l(3)S026430<S026430> (recessive) PMID:9409831
- daw (dawdle): daw<aact1> PMID:18820452
- Taf1: Taf1<XS-2232> PMID:10655500
- egh: egh<16> PMID:4373306; egh<23> PMID:166020; egh<21> PMID:166020
- mew: mew<G0443> (female); mew<G0443> (male)
- l(3)S032414: l(3)S032414<S032414> (recessive) PMID:9409831
- l(3)S105611: l(3)S105611<S105611> (recessive) PMID:9409831
- Nmdar1: Nmdar1<F> (recessive)
- neb: neb<01300> (recessive) PMID:9398441; neb<Mot> (larval stage, recessive) PMID:9398441; neb<05217> (recessive) PMID:9398441; 7 more
- l(3)S130204b: l(3)S130204b<S130204b> (recessive) PMID:9409831
- robo1 (roundabout 1): robo1<mini-TG4.1> PMID:35348658
- l(1)12Bb: l(1)12Bb<20-221>; l(1)12Bb<9-117>
- l(1)G0347: l(1)G0347<G0347> (recessive)
- Bap170: Bap170<G5986> (male limited, recessive) PMID:18299390
- l(3)S140713a: l(3)S140713a<S140713a> (recessive) PMID:9409831
- l(3)04069b: l(3)04069b<04069b> (recessive)
- l(1)G0167: l(1)G0167<G0167> (recessive)
- l(3)S130610: l(3)S130610<S130610> (recessive) PMID:9409831
- l(3)04053 (lethal (3) 04053): l(3)04053<04053> (recessive)
- robo3: robo3<1> (recessive) PMID:17565966
- BicD: BicD<D> PMID:15077115
- l(3)06803: l(3)06803<06803> (recessive)
- l(3)S106605: l(3)S106605<S106605> (recessive) PMID:9409831
- form3: form3<C265> PMID:40084430
- l(3)neo47: l(3)neo47<1> (recessive)
- brwl: brwl<MI05456> (recessive) PMID:29669801
- l(3)S147912: l(3)S147912<S147912> (recessive) PMID:9409831
- l(3)S044632b: l(3)S044632b<S044632b> (recessive) PMID:9409831
- l(3)S044835a: l(3)S044835a<S044835a> (recessive) PMID:9409831
- mam: mam<40-rv2>; mam<40-rv3>
- eIF2A: eIF2A<c00723> PMID:34278643
- l(1)G0250: l(1)G0250<G0250>; l(1)G0250<G0250> (recessive)
- l(3)S048319: l(3)S048319<S048319> (recessive) PMID:9409831
- l(3)S056906: l(3)S056906<S056906> (recessive) PMID:9409831
- αγ-element: αγ-element<S051601> (recessive) PMID:9409831
- east: east<hop-1> (embryonic stage, maternal effect) PMID:12665554; east<hop-7> (embryonic stage, maternal effect) PMID:12665554; east<hop-5> (embryonic stage, maternal effect) PMID:12665554; 1 more
- Scim9: Scim9<1> (recessive) PMID:11290718
- hep (hemipterous): hep<G0208> (recessive); hep<G0208> (male); hep<G0208> (female)
- rgn: rgn<00534> (recessive) PMID:18485344; rgn<00534> (recessive); rgn<KG05449> (recessive) PMID:18485344
- caz: caz<383> PMID:27056981
- para (paralytic): para<Ocd-1> (recessive) PMID:18723887; para<Shu> (female, recessive) PMID:27844061
- Lam: Lam<04643> (pupal stage) PMID:17565385; Lam<04643> (larval stage) PMID:17565385; Lam<D395> (pupal stage) PMID:17565385; 5 more
- Msp300: Msp300<3prime> PMID:18820478; Msp300<sz75> PMID:18820478
- ncd: ncd<05884> (recessive)
- park: park<25> PMID:20302514; park<P23> PMID:20869429; park<1> PMID:26931463; 1 more
- Pgd: Pgd<G0385> (recessive)
- PDZ-GEF: PDZ-GEF<3> (recessive) PMID:16399083
- orb2: orb2<c06090> (pupal stage) PMID:21900268; orb2<c06090> (embryonic stage) PMID:21900268
- l(3)S077515: l(3)S077515<S077515> (recessive) PMID:9409831
- EndoGI: EndoGI<cwk> PMID:21055464
- Esyt2: Esyt2<KO> PMID:32716137
- mod(mdg4): mod(mdg4)<B2> PMID:17277376; mod(mdg4)<neo129> PMID:17277376; mod(mdg4)<eGp4> PMID:17277376
- clv-2: clv-2<D>
- wap: wap<1> (recessive) PMID:4204880; wap<2> (recessive) PMID:4204880; wap<3> (recessive) PMID:4204880
- ct: ct<J7> PMID:17248634
- pic: pic<1>
- cv: cv<34> PMID:15711536; cv<34>; cv<51> PMID:15711536; 1 more
- tws: tws<S061805> (recessive); tws<S134601> (recessive) PMID:9409831; tws<S076415> (recessive); 4 more
- Atg8a: Atg8a<KG07569> PMID:20702701
- l(2)dC9: l(2)dC9<9> (recessive)
- l(3)S026543b: l(3)S026543b<S026543b> (recessive) PMID:9409831
- l(3)S001405: l(3)S001405<S001405> (recessive) PMID:9409831
- sqh: sqh<Gp6> (recessive)
- tsr: tsr<2> (heat sensitive) PMID:11175754; tsr<ntf> PMID:11175754
- l(3)S147313: l(3)S147313<S147313> (recessive) PMID:9409831
- l(3)S042203b: l(3)S042203b<S042203b> (recessive) PMID:9409831
- l(3)S042238b: l(3)S042238b<S042238b> (recessive) PMID:9409831
- Dic61B: Dic61B<f07138> (temperature conditional) PMID:22145020; Dic61B<ms21> (temperature conditional) PMID:22145020; Dic61B<c05439> (temperature conditional) PMID:22145020
- ctp: ctp<G0432> (recessive); ctp<G0248> (recessive)
- l(3)S044505: l(3)S044505<S044505> (recessive) PMID:9409831
- l(3)S139213: l(3)S139213<S139213> (recessive) PMID:9409831
- Pka-C1: Pka-C1<06353> (recessive) PMID:9584098
- l(3)S051303: l(3)S051303<S051303> (recessive) PMID:9409831
- Hmgcr: Hmgcr<unspecified> (somatic clone) PMID:14960281; Hmgcr<04684> (recessive)
- flw: flw<G0224> (male); flw<G0172> (male); flw<6> PMID:17513890; 3 more
- l(3)S042805b: l(3)S042805b<S042805b> (recessive) PMID:9409831
- l(3)S009826b: l(3)S009826b<S009826b> (recessive) PMID:9409831
- l(3)S058209b: l(3)S058209b<S058209b> (recessive) PMID:9409831
- Hsp60C: Hsp60C<1> PMID:16385159
- l(3)CB02667: l(3)CB02667<CB02667> PMID:17194782
- l(3)S110812: l(3)S110812<S110812> (recessive) PMID:9409831
- CPT2: Cpt2<δ3> PMID:25588812
- l(3)S107701: l(3)S107701<S107701> (recessive) PMID:9409831
- RasGAP1: RasGAP1<Scim-b> (recessive) PMID:11290718
- l(3)82Fb: l(3)82Fb<1> (recessive); l(3)82Fb<2> (recessive)
- scrib (scribble): scrib<1> (somatic clone) PMID:21397843; scrib<S042405b> (recessive) PMID:9409831
- MAN1: MAN1<ΔC> PMID:20036230; MAN1<Δ81> (recessive) PMID:18723885
- Nhe2: Nhe2<null> PMID:25793441
- l(3)S026437: l(3)S026437<S026437> (recessive) PMID:9409831
- l(3)S090308: l(3)S090308<S090308> (recessive) PMID:9409831
- ap: ap<KO2> PMID:37804590; ap<KO1> PMID:37804590
- l(3)S050910: l(3)S050910<S050910> (recessive) PMID:9409831
- l(1)G0417: l(1)G0417<G0417>
- Su(ro[DOM])1993: Su(ro<DOM>)1993<1993> (recessive) PMID:11063695; Su(ro<DOM>)1993<2088> (recessive) PMID:11063695
- Desat1 (Desaturase 1): Desat1<S028813> (recessive)
- l(3)S123206b: l(3)S123206b<S123206b> (recessive) PMID:9409831
- mir-282: mir-282<RSX> PMID:23852386
- l(3)S147913: l(3)S147913<S147913> (recessive) PMID:9409831
- ifc: ifc<des> (recessive) PMID:9003299
- Rab11: Rab11<93Bi> (recessive) PMID:11454766; Rab11<mo> PMID:16172984
- l(3)S059011: l(3)S059011<S059011> (recessive) PMID:9409831
- Mod(var)1602 (Mod(var)1602): Mod(var)1602<1602> (recessive) PMID:11901117
- lap: lap<1> (recessive)
- l(3)neo38: l(3)neo38<CRISPR> (recessive) PMID:33171098; l(3)neo38<02> (recessive); l(3)neo38<1> (recessive)
- hts: hts<01103> (recessive) PMID:10471706
- l(3)S003704: l(3)S003704<S003704> (recessive) PMID:9409831
- Jarid2: Jarid2<j2B8> (recessive)
- l(3)S044215b: l(3)S044215b<S044215b> (recessive) PMID:9409831
- l(3)S131010: l(3)S131010<S131010> (recessive) PMID:9409831
- aPKC: aPKC<psu141> (recessive); aPKC<psu69> (recessive); aPKC<psu265> (recessive)
- her: her<3> (female) PMID:9486796; her<1> (female) PMID:9486796; her<3> (male) PMID:9486796; 1 more
- AGO2: AGO2<414> PMID:16024657; AGO2<51B> PMID:16024657
- l(3)S005912: l(3)S005912<S005912> (recessive) PMID:9409831
- l(3)S003831b: l(3)S003831b<S003831b> (recessive) PMID:9409831
- l(3)S044339: l(3)S044339<S044339> (recessive) PMID:9409831
- Sox15: Sox15<KG09145> (recessive) PMID:19176582; Sox15<26> (recessive) PMID:19176582
- Ran: Ran<G0075> (recessive)
- Rab23: Rab23<T69A> (recessive) PMID:20124028
- Ada2b: Ada2b<HD-5> PMID:16508010
- l(1)10Ae: l(1)10Ae<10> (heat sensitive); l(1)10Ae<12> (cold sensitive)
- cv-2: cv-2<KO1> (cold sensitive) PMID:18539121; cv-2<F1-42> (cold sensitive) PMID:18539121; cv-2<KO2> (cold sensitive) PMID:18539121
- wor: wor<3> (recessive) PMID:15366015; wor<4> (recessive) PMID:15366015
- l(3)S006615: l(3)S006615<S006615> (recessive) PMID:9409831
- l(3)S133804: l(3)S133804<S133804> (recessive) PMID:9409831
- Fas2: Fas2<G0457> (male); Fas2<G0457> (female)
- tutl: tutl<k14703> PMID:19686588
- CkIIalpha: CkIIα<S095808> (recessive) PMID:9409831
- chic: chic<221> (recessive)
- l(1)G0094: l(1)G0094<G0094> (recessive)
- Mod(var)E1377: Mod(var)E1377<E1377> (recessive) PMID:11901117
- l(3)S070717: l(3)S070717<S070717> (recessive) PMID:9409831
- HtrA2: HtrA2<NSO> PMID:19118185
- wds: wds<22> (recessive) PMID:166020; wds<14> (recessive) PMID:4373306; wds<G0251> (recessive); 1 more
- vir: vir<6> (male, recessive) PMID:9502731
- shv: shv<9803> (recessive)
- fuss: fuss<Df(4)CORL> (pupal stage) PMID:22874913; fuss<Df(4)CORL> (larval stage) PMID:22874913
- mbf1: mbf1<2> (maternal effect) PMID:12506002
- l(3)S074205: l(3)S074205<S074205> (recessive)
- deltaCOP: δCOP<G0301> (female); δCOP<G0301> (recessive); δCOP<G0301> (male)
- Trf2: Trf2<G0295> (recessive); Trf2<G0295>; Trf2<G0039> (recessive)
- l(3)S146912: l(3)S146912<S146912> (recessive) PMID:9409831
- l(1)G0299: l(1)G0299<G0299> (male); l(1)G0299<G0299> (recessive); l(1)G0299<G0299> (female)
- lwr: lwr<unspecified> (recessive)
- dud: dud<Hb328> (recessive) PMID:9550716
- Art1: Art1<50>
- l(3)S027318b: l(3)S027318b<S027318b> (recessive) PMID:9409831
- l(3)S020004b: l(3)S020004b<S020004b> (recessive) PMID:9409831
- l(3)S126107: l(3)S126107<S126107> (recessive) PMID:9409831
- Axn (Axin): Axn<L447Q.αTub84B.Tag:FLAG> PMID:19850033
- l(2)49Fj: l(2)49Fj<1> (recessive) PMID:3143621
- Pex1: Pex1<02402> (recessive); Pex1<02402> (recessive) PMID:10767537; Pex1<S084807> (recessive) PMID:10767537; 1 more
- l(3)S022930: l(3)S022930<S022930> (recessive) PMID:9409831
- l(3)S044623b: l(3)S044623b<S044623b> (recessive) PMID:9409831
- l(3)S039605c: l(3)S039605c<S039605c> (recessive) PMID:9409831
- l(1)G0191: l(1)G0191<G0191>
- l(3)S036909: l(3)S036909<S036909> (recessive) PMID:9409831
- l(3)S044306: l(3)S044306<S044306> (recessive) PMID:9409831
- l(1)G0145: l(1)G0145<G0145> (recessive)
- l(3)S026111: l(3)S026111<S026111> (recessive) PMID:9409831
- dlp: dlp<2> PMID:15469840; dlp<1> PMID:15469840
- l(3)07882: l(3)07882<07882> (recessive)
- sll: sll<S142214> (recessive) PMID:9409831
- l(3)10621: l(3)10621<10621> (recessive)
- Ino80: Ino80<psg25> PMID:24468295
- l(2)00297: l(2)00297<00297> (recessive)
- Baldspot: Baldspot<02281> (recessive); Baldspot<04106> PMID:17666430
- l(3)S023447: l(3)S023447<S023447> (recessive) PMID:9409831
- l(3)00716: l(3)00716<00716> (recessive)
- l(3)S057401: l(3)S057401<S057401> (recessive) PMID:9409831
- l(1)6Eb: l(1)6Eb<unspecified> (recessive) PMID:1963867
- l(3)S027022: l(3)S027022<S027022> (recessive) PMID:9409831
- CycA: CycA<S004623> (recessive) PMID:9409831; CycA<03946> (recessive); CycA<S004024> (recessive) PMID:9409831
- l(3)S100403: l(3)S100403<S100403> (recessive) PMID:9409831
- l(3)S018310b: l(3)S018310b<S018310b> (recessive) PMID:9409831
- l(3)S050217: l(3)S050217<S050217> (recessive) PMID:9409831
- GTD74-135-2: GTD74-135-2<GTD74-135-2> (recessive) PMID:11156992
- l(3)S027342b: l(3)S027342b<S027342b> (recessive) PMID:9409831
- trh: trh<10512> (recessive)
- l(3)S047208: l(3)S047208<S047208> (recessive) PMID:9409831
- Khc: Khc<E177K> PMID:29728423; Khc<KO.mutA> (maternal effect) PMID:27512046; Khc<23> PMID:29728423; 14 more
- emc: emc<05592> (recessive); emc<04322> (recessive)
- l(3)S076304: l(3)S076304<S076304> (recessive) PMID:9409831
- tu(2)1a: tu(2)1a<1>
- larp (La related protein): larp<S003108> (recessive) PMID:9409831; larp<S022529> (recessive) PMID:9409831
- mbr: mbr<1> (female limited) PMID:19145515; mbr<1> PMID:8790424
- l(3)S023634: l(3)S023634<S023634> (recessive) PMID:9409831
- Mod(var)1683: Mod(var)1683<1683> (recessive) PMID:11901117
- Neto: Neto<109> PMID:24353060; Neto<109> PMID:22499592
- slpr: slpr<BS06> PMID:24429281
- l(3)S048412a: l(3)S048412a<S048412a> (recessive) PMID:9409831
- l(3)S045822: l(3)S045822<S045822> (recessive) PMID:9409831
- l(3)S129803: l(3)S129803<S129803> (recessive) PMID:9409831
- l(3)S148316b: l(3)S148316b<S148316b> (recessive) PMID:9409831
- Nprl3: Nprl3<1> PMID:27166823; Nprl3<1> (recessive) PMID:27672113
- Orc4: Orc4<Y162C> PMID:31818869
- l(2)k09314b: l(2)k09314b<k09314b>
- ry: ry<2> (partially, recessive, heat sensitive)
- gcm: gcm<rA87.P> (recessive) PMID:17654713
- Timp: Timp<UAS.cPa> PMID:19196956
- sog: sog<G0395> (recessive)
- Lpin: Lpin<e00680> (late third instar larval stage, recessive) PMID:21300783; Lpin<e00680> (P-stage, recessive) PMID:21300783; Lpin<e00680> (pharate adult stage, recessive) PMID:21300783
- kst: kst<01318> (recessive); kst<2> (recessive) PMID:9570776; kst<1> (recessive) PMID:9570776; 1 more
- l(1)G0423: l(1)G0423<G0423> (recessive)
- Psc: Psc<1433> (recessive) PMID:3143621; Psc<49Ea-1> (recessive) PMID:3143621; Psc<49Ea-4> (recessive) PMID:3143621
- l(1)G0214: l(1)G0214<G0214> (female); l(1)G0214<G0214> (male); l(1)G0214<G0214> (recessive)
- l(3)S060708: l(3)S060708<S060708> (recessive) PMID:9409831
- PAPLA1: PAPLA1<1> PMID:28422159; PAPLA1<2> PMID:28422159
- Nab2: Nab2<ex3> PMID:34791182; Nab2<ex3> PMID:38985523
- Smr: Smr<BG01648> PMID:23213409
- trio: trio<S036810> (recessive) PMID:9409831; trio<S137203> (recessive) PMID:10798395; trio<S138606> (recessive) PMID:10798395; 1 more
- l(3)S142206: l(3)S142206<S142206> (recessive) PMID:9409831
- Phb1: Phb1<fs1> (recessive, cold sensitive) PMID:8683095
- sl(2)AM1: sl(2)AM1<AM1> (recessive) PMID:12324945
- l(3)S065104b: l(3)S065104b<S065104b> (recessive) PMID:9409831
- arm: arm<G0234> (recessive); arm<G0410> (female); arm<G0410> (male)
- l(1)G0444: l(1)G0444<G0444> (recessive); l(1)G0444<G0444>
- l(3)S087902: l(3)S087902<S087902> (recessive) PMID:9409831
- galla-1: galla1<Δ182> PMID:25065591
- ttm50: ttm50<Gp99> (recessive) PMID:17435247
- Sdc: Sdc<23> PMID:21836636; Sdc<97> PMID:21836636; Sdc<2639> (recessive) PMID:21836636; 2 more
- Sema1a: Sema1a<k03509> (recessive) PMID:9491983; Sema1a<k13702> (recessive) PMID:9491983
- Slbp: Slbp<19> PMID:11157774
- l(3)S129615: l(3)S129615<S129615> (recessive) PMID:9409831
- slgA: slgA<MI06463-TG4.0> PMID:38416643
- Chc: Chc<4> (recessive) PMID:9550716
- Mod(var)1310: Mod(var)1310<1310> (recessive) PMID:11901117
- l(3)S087106: l(3)S087106<S087106> (recessive) PMID:9409831
- l(3)S024421: l(3)S024421<S024421> (recessive) PMID:9409831
- Ras85D: Ras85D<e1B> PMID:8978043; Ras85D<06677> (recessive); Ras85D<05703> (recessive) PMID:8901596; 4 more
- l(3)S130509: l(3)S130509<S130509> (recessive) PMID:9409831
- ttv: ttv<05282> (recessive)
- l(3)S085203: l(3)S085203<S085203> (recessive) PMID:9409831
- l(3)S076903: l(3)S076903<S076903> (recessive) PMID:9409831
- Bacc: Bacc<05> (recessive)
- l(1)G0104: l(1)G0104<G0104> (recessive); l(1)G0104<G0104>
- nab: nab<SH143> (first instar larval stage, recessive) PMID:17428824
- l(3)S148307: l(3)S148307<S148307> (recessive) PMID:9409831
- l(3)S042239: l(3)S042239<S042239> (recessive) PMID:9409831
- Nap1: Nap1<KO1> PMID:12618400; Nap1<KO2> PMID:12618400
- mim: mim<CR70074-TG4.0> PMID:36067766
- l(3)S131404: l(3)S131404<S131404> (recessive) PMID:9409831
- Su(var)3-3: Su(var)3-3<ΔN> (recessive) PMID:17462898; Su(var)3-3<ΔN> (male, recessive) PMID:17462898
- l(3)S068802: l(3)S068802<S068802> (recessive) PMID:9409831
- l(2)59ABc: l(2)59ABc<30-07> (recessive) PMID:9790593; l(2)59ABc<01-21> (recessive) PMID:9790593; l(2)59ABc<28-07> (recessive) PMID:9790593; 1 more
- mof: mof<2> (female) PMID:22421046; mof<2> (female limited, germline clone) PMID:30530664
- pros: pros<S032010> (recessive) PMID:9409831; pros<S098901> (recessive) PMID:9409831; pros<S058513> (recessive) PMID:9409831; 1 more
- Nup160: Nup160<EP372> (recessive) PMID:20647504; Nup160<SH2055> (recessive) PMID:20647504
- l(3)S044006: l(3)S044006<S044006> (recessive) PMID:9409831
- l(3)S070116: l(3)S070116<S070116> (recessive) PMID:9409831
- Treh: Treh<MI05512> PMID:32679096; Treh<c1> PMID:27469628; Treh<18> PMID:25003205; 2 more
- Zw10: Zw10<5> PMID:4631596; Zw10<4> PMID:4631596
- trx: trx<00347>; trx<00347> (recessive); trx<GTD74-310-2> (recessive) PMID:11156992
- TBPH: TBPH<DD96> PMID:23307927; TBPH<Δ23> PMID:31332509; TBPH<ex26> PMID:21673800
- l(3)S007359: l(3)S007359<S007359> (recessive) PMID:9409831
- l(3)S042606: l(3)S042606<S042606> (recessive) PMID:9409831
- Oseg4: Oseg4<14> (recessive)
- Acf: Acf<1> (recessive) PMID:14752009; Acf<2> (recessive) PMID:14752009
- glec: glec<CB02364> PMID:17194782
- costakink: costakink<15>; costakink<12>; costakink<16e>; 5 more
- Mmp2: Mmp2<W307stop> (larval stage) PMID:12530966
- l(3)S047909: l(3)S047909<S047909> (recessive) PMID:9409831
- ago: ago<5-HA-2760> PMID:33875704
- pzg: pzg<CB02305> PMID:17194782
- Rip11: Rip11<G0434b> (male); Rip11<G0434b> (female); Rip11<G0205> (recessive)
- Rop: Rop<F3> (recessive, heat sensitive) PMID:9427747; Rop<G17> (recessive, heat sensitive) PMID:9427747
- Flacc: Flacc<KK105583> (female) PMID:29535189
- Rab19: Rab19<Gal4-KO> (heat sensitive) PMID:33666175
- Rpp30: Rpp30<18.2> (recessive, heat sensitive) PMID:26471728
- uncl (uncoordinated-like): uncl<5> (recessive) PMID:4204880; uncl<4> (recessive) PMID:4204880; uncl<1> (recessive) PMID:4204880
- Su(var)2-1: Su(var)2-1<01> PMID:25053704; Su(var)2-1<ova-1> (female, recessive) PMID:30648969
- Psa: Psa<06240> (recessive)
- rho-7: rho-7<pΔ1> (pupal stage) PMID:16713954; rho-7<pΔ1> (embryonic stage) PMID:16713954; rho-7<pΔ1> (larval stage) PMID:16713954
- Trpml: Trpml<1> PMID:22863314; Trpml<1> PMID:26387958
- und: und<P> (recessive) PMID:10354468
- l(3)S023723: l(3)S023723<S023723> (recessive) PMID:9409831
- Cpes: Cpes<KO> PMID:30185559
- l(1)G0179: l(1)G0179<G0179> (recessive)
- hop: hop<25> (maternal effect) PMID:12586062; hop<Tum> (dominant, heat sensitive) PMID:12586062
- mbmC: mbmC<1> (female limited) PMID:19145515
- streakex: streakex<1>
- sfl: sfl<KI.mNdst2> PMID:38616954
- l(1)G0083: l(1)G0083<G0083> (male); l(1)G0083<G0083> (female); l(1)G0083<G0083> (recessive)
- l(1)G0459: l(1)G0459<G0459> (recessive)
